Organism: Drosophila melanogaster
Source: Gene Ontology annotations
Aspect: biological process
Evidence codes: IMP mutant phenotype

Genes annotated directly (1):
- CG5828 (uncharacterized protein): involved in, IMP PMID:42000723

GO term: regulation of coenzyme A biosynthetic process
Any process that modulates the frequency, rate or extent of the chemical reactions and pathways involving coenzyme A.
Identifier: GO:0080020
Parent terms: is a regulation of biosynthetic process; is a regulation of nucleobase-containing compound metabolic process; is a regulation of sulfur metabolic process; is a regulation of phosphorus metabolic process; is a regulation of small molecule metabolic process
Regulates: regulates coenzyme A biosynthetic process
